Organism: Rattus norvegicus
Source: Alliance of Genome Resources disease annotations
Evidence codes: IEA electronic annotation

Associated genes (1):
- Otog (otogelin): implicated via orthology, IEA based on OTOG (Hsa), Otog (Mmu)

Disease: autosomal recessive nonsyndromic deafness 18B
An autosomal recessive nonsyndromic deafness that has material basis in mutation in the OTOG gene on chromosome 11p15.
Identifier: DOID:0110474
Synonyms: autosomal recessive deafness 18B; AUTOSOMAL RECESSIVE NONSYNDROMIC HEARING LOSS 18B; DFNB18B; OTOG-RELATED CONDITION; OTOG-RELATED DISORDERS
Parent terms: is a autosomal recessive nonsyndromic deafness; is a Autosomal Recessive Nonsyndromic Deafness 18
